PMC10933535__F1
Homo sapiens, Harmonizome dataset PFOCR Pathway Figure Associations 2024

Metabolic reprogramming and signalling cross-talks in tumour–immune interaction: a system-level exploration (Pathway Figure Optical Character Recognition, )

Study: PMC10933535
Link: https://pfocr.wikipathways.org/figures/PMC10933535__F1.html
Set type: pathway
Association: protein-pathway associations extracted from figures in published literature
Measurement: association by literature curation

Genes (21):
APC, CCL17, CCL22, CCR4, CD4, CD80, EGF, ERBB2, FAS, FOXP3, GAN, IFNG, IL4R, PTEN, SOCS1, TH, TNF, TRADD, TRAF2, TSC2, ZAP70
